Organism: Arabidopsis thaliana
Source: Gene Ontology annotations
Aspect: molecular function
Evidence codes: IBA biological aspect of ancestor; IDA direct assay; IEA electronic annotation; IMP mutant phenotype; TAS traceable author statement

Genes annotated directly (13):
- AT1G13130 (Cellulase (glycosyl hydrolase family 5) protein): enables, IDA PMID:41401047
- BGAL10: enables, IMP PMID:22267505; IEA; IBA
- AT5G67540 (Arabinanase/levansucrase/invertase): enables, IDA PMID:32493777
- BGAL3: enables, IDA PMID:19767039; IEA; IBA
- BGAL7: enables, TAS PMID:15517348; IEA; IBA
- AT3G54440 (glycoside hydrolase family 2 protein): enables, IEA
- BGAL1 (beta galactosidase 1): enables, IDA PMID:19767039; IEA; IBA
- AT2G16730 (glycosyl hydrolase family 35 protein): enables, TAS PMID:15517348; IEA; IBA
- BGAL11: enables, TAS PMID:15517348; IEA; IBA
- BGAL4: enables, TAS PMID:15517348; IEA; IBA
- MUM2 (Glycosyl hydrolase family 35 protein): enables, IDA PMID:18165329; IEA; IBA
- AT3G49880 (glycosyl hydrolase family protein 43): enables, IDA PMID:32493777
- BGAL15: enables, TAS PMID:15517348; IEA; IBA

Genes annotated directly: enables, IEA; IBA (9):
BGAL5 BGAL16 BGAL17 AT2G04060 BGAL9 BGAL8 BGAL2 BGAL12 BGAL14

GO term: beta-galactosidase activity
Catalysis of the hydrolysis of terminal, non-reducing beta-D-galactose residues in beta-D-galactosides.
Identifier: GO:0004565
Parent terms: is a galactosidase activity
